# TG(22:1(13Z)/22:4(7Z,10Z,13Z,16Z)/18:4(6Z,9Z,12Z,15Z))

Organism: Homo sapiens
Source: Harmonizome dataset HMDB Metabolites of Enzymes
Set type: metabolite
Association: protein-metabolite associations by manual literature curation
Measurement: association by literature curation

Genes (34):
APOA1, APOA4, APOA5, APOB, APOC3, APOE, CD36, CEL, CES1, CETP, CPT1A, CPT1B, CPT2, DGAT1, DGAT2, LIPA, LIPC, LIPE, LIPF, LIPG, LPL, MGLL, MOGAT1, MOGAT2, MOGAT3,
MTTP, P4HB, PLB1, PNLIP, PNLIPRP1, PNLIPRP2, PNPLA3, PNPLA4, SLC27A1

Link: http://www.hmdb.ca/metabolites/HMDB51776
